protein sumoylation
Arabidopsis thaliana, Gene Ontology annotations

The process in which a SUMO protein (small ubiquitin-related modifier) is conjugated to a target protein via an isopeptide bond between the carboxy-terminus of SUMO with an epsilon-amino group of a lysine residue of the target protein.

Identifier: GO:0016925
Synonyms: protein sumolation; small ubiquitin-related protein 1 conjugation; SUMO-protein conjugation; sumoylation
Parent terms: is a peptidyl-lysine modification; is a protein modification by small protein conjugation
Aspect: biological process
Evidence codes: IBA biological aspect of ancestor; IDA direct assay; IEA electronic annotation; IEP expression pattern; IMP mutant phenotype; ISS sequence or structural similarity

Genes annotated directly (14):
- AT1G08910 (zinc ion binding protein): acts upstream of or within, IDA PMID:25415977 | involved in, IDA PMID:25415977; IBA; IEA
- AT1G09730 (Cysteine proteinases superfamily protein): acts upstream of or within, IMP PMID:27925396
- AT5G41580 (RING/U-box superfamily protein): acts upstream of or within, IDA PMID:25415977 | involved in, IDA PMID:25415977; IBA; IEA
- HPY2 (RING/U-box superfamily protein): involved in, IDA PMID:19682286; IBA; IEA
- SAE1A (SUMO-activating enzyme 1A): acts upstream of or within, ISS PMID:12482876 | involved in, IBA; IEA
- SAE1B: acts upstream of or within, IDA PMID:18502747; IDA PMID:16920872; ISS PMID:12482876 | involved in, IBA; IEA
- SAE2 (SUMO-activating enzyme 2): acts upstream of or within, IDA PMID:16920872; ISS PMID:12482876 | involved in, IBA; IEA
- SCE1 (sumo conjugation enzyme 1): acts upstream of or within, IDA PMID:18502747; IDA PMID:21413927 | involved in, IBA; IEA
- SIZ1 (DNA-binding protein with MIZ/SP-RING zinc finger, PHD-finger and SAP domain-containing protein): involved in, IDA PMID:18069938; IDA PMID:18502747; IBA; IEA
- SUMO1 (small ubiquitin-like modifier 1): acts upstream of or within, IEP PMID:12482876; IDA PMID:21413927 | involved in, IBA; IEA
- SUMO2 (small ubiquitin-like modifier 2): acts upstream of or within, IEP PMID:12482876; IDA PMID:21413927 | involved in, IBA; IEA
- SUMO3 (small ubiquitin-like modifier 3): acts upstream of or within, IEP PMID:12482876; IDA PMID:21413927 | involved in, IBA
- SUMO5 (small ubiquitinrelated modifier 5): acts upstream of or within, IDA PMID:21413927 | involved in, IBA
- UBC9 (ubiquitin conjugating enzyme 9): involved in, IEA

Genes annotated directly: involved in, IBA (4):
AT5G48700 AT5G48710 AT5G55855 AT5G55856
